microRNA set: HMG box domain binding (GO:0071837)
Species: Rattus norvegicus
Database: miEAA, GO Annotations indirect mature

microRNAs (7):
- rno-miR-7a-5p
- rno-miR-1-3p
- rno-miR-34a-5p
- rno-miR-206-3p
- rno-miR-182
- rno-miR-7b
- rno-miR-93-5p
